# abnormal urinary bladder urothelium morphology

Organism: Mus musculus
Source: Mouse Genome Informatics, Mammalian Phenotype annotations of single-gene genotypes

any structural anomaly of the epithelial lining of the luminal space of the urinary bladder

Genes whose perturbation gives this phenotype (12):
- Aga (aspartylglucosaminidase): Aga<tm1Vk>/Aga<tm1Vk> PMID:9777961
- Ahr (aryl-hydrocarbon receptor): Ahr<tm1Yfk>/Ahr<tm1Yfk> PMID:22232670
- Cab39l (calcium binding protein 39-like): Cab39l<tm1d(EUCOMM)Wtsi>/Cab39l<tm1d(EUCOMM)Wtsi> PMID:38676926
- Esr2 (estrogen receptor 2 (beta)): Esr2<tm1Unc>/Esr2<tm1Unc> PMID:9861029; Esr2<tm1Unc>/Esr2<tm1Unc> PMID:17522255
- Htr3a (5-hydroxytryptamine (serotonin) receptor 3A): Htr3a<tm1Ckn>/Htr3a<tm1Ckn> PMID:15201326
- Itgb4 (integrin beta 4): Itgb4<tm1Son>/Itgb4<tm1Son> PMID:8673140
- Lamc2 (laminin, gamma 2): Lamc2<tm1Uit>/Lamc2<tm1Uit> PMID:14632187
- Lpar6 (lysophosphatidic acid receptor 6): Lpar6<tm1.1Bcz>/Lpar6<tm1.1Bcz> PMID:38676926
- Ppt2 (palmitoyl-protein thioesterase 2): Ppt2<tm1Hof>/Ppt2<tm1Hof> PMID:14528005
- Sgpl1 (sphingosine phosphate lyase 1): Sgpl1<Gt(OST58278)Lex>/Sgpl1<tm1(SGPL1)Lex> PMID:19119317
- Trp63 (transformation related protein 63): Trp63<tm1Fmc>/Trp63<tm1Fmc> PMID:12368193; Trp63<tm2Brd>/Trp63<tm2Brd> PMID:17079275; Trp63<tm1.1Elrf>/Trp63<tm1.1Elrf> PMID:19570515
- Upk1a (uroplakin 1A): Upk1a<em2Mgef>/Upk1a<em2Mgef> PMID:36042152

Identifier: MP:0000540
Synonyms: abnormal urinary bladder epithelium morphology; abnormal urinary bladder transitional epithelium morphology
Parent terms: is a abnormal urinary bladder morphology; is a abnormal urothelium morphology
Child terms with annotated genes: absent urinary bladder urothelium (1); thin urinary bladder urothelium (1)
